Disease: epilepsy with generalized tonic-clonic seizures
Species: Xenopus laevis
Database: Alliance of Genome Resources disease annotations
Description: An adolescence-adult electroclinical syndrome starting in adolescence exhibiting generalized tonic-clonic seizures as the only seizure type.
Identifier: DOID:7725
Synonyms: cryptogenic tonic-clonic epilepsies; Cryptogenic Tonic Clonic Epilepsy; Epilepsy, Tonic-Clonic; Familial Tonic-Clonic Epilepsies; Familial Tonic Clonic Epilepsy; GENERALIZED TONIC-CLONIC SEIZURES
Parent terms: is a adolescence-adult electroclinical syndrome; is a generalized epilepsy
Evidence codes: IEA electronic annotation

Associated genes (2):
- nefh.L (neurofilament heavy chain L homeolog): marker via orthology, IEA based on NEFH (Hsa)
- nefh.S (neurofilament heavy chain S homeolog): marker via orthology, IEA based on NEFH (Hsa)
